Organism: Salmonella enterica Typhimurium LT2
Source: iModulonDB, dataset core
Method: independent component analysis of an RNA expression compendium
Expression variance explained: 0.40%

Member genes:
- STM4535: putative PTS permease [Carbohydrate transport and metabolism]
- STM4536: putative PTS permease [Carbohydrate transport and metabolism]
- STM4537: putative PTS permease [Carbohydrate transport and metabolism]
- STM4538: putative PTS permease [Carbohydrate transport and metabolism]
- STM4539: putative glucosamine-fructose-6-phosphate aminotransferase [Cell wall/membrane/envelope biogenesis]
- STM4540: putative glucosamine-fructose-6-phosphate aminotransferase [Cell wall/membrane/envelope biogenesis]

iModulon: PTS iModulon
Category: Uncharacterized
